Set: tail
Species: Homo sapiens
Database: Harmonizome dataset TISSUES Text-mining Tissue Protein Expression Evidence Scores
Description: The rear end or a process or prolongation of the rear end of the body of an animal. (BRENDA Tissue and Enzyme Source Ontology, BTO_0001348)
Set type: tissue
Association: protein-tissue associations from automated text-mining of biomedical literature
Measurement: association by text-mining

Genes (249):
ACHE, CHRNA4, DNAH8, RAPSN, PORCN, MLYCD, THTPA, BCHE, DMD, EMC7, CZIB, ELL, STX8, KRT78, VAPA, FASN, CHAT, OARD1, ENTPD1, CALM3, CALM2, CALM1, TPM1, CHRNA1, CKMT1A,
TBK1, CKM, CKMT2, SRRM2, LUZP6, CKMT1B, TMPO, DAG1, ATP11A, PLA2G1B, SIVA1, CKB, CPA1, NT5E, UTRN, SDF4, PLEC, CACTIN, MCC, POTEI, PVALB, ACT, POTEF, MVP, MGAM,
MYRF, SCN3A, MYOD1, NAV1, EHD4, MUSK, LPO, ACSS2, SLC18A3, KCNA6, NEB, SNTB1, MYF6, SCN8A, DNAJC5, ACTG2, CSN3, EHD2, MYF5, NDUFAB1, ST8SIA2, RHOA, VDAC3, KCNA1, DES,
SYN1, TAC1, PRIMA1, ERH, CPB1, GAK, TTN, ACTA2, AK1, LMAN1, VCL, CPA2, SGPL1, ATP2A1, AP1M2, PCLO, CA7, EHD1, ATP6V0C, LAMB2, AP2M1, CACYBP, KRT2, FYN, NUTF2,
HDX, PIK3C2A, MYOG, RAB3A, SYP, SERPINA3, GAPDHS, ENTPD8, TBX6, ICMT, AHNAK, NALF2, CALU, CPB2, YWHAG, PPP1R17, CSN1S1, B3GAT1, RPL22, AR, SCN4A, GSN, CLC, DNASE1L3, VDAC2,
DECR1, SCN1B, ENTPD3, GDF11, RAP2B, RAB1B, SAR1A, ARF3, FTL, SV2A, SPTB, ANK1, FTH1, ALPP, REV3L, HEXA, POMC, HINT1, TNNT2, SOCS3, MYLK, MYH1, GFAP, GNS, LATS1,
SLC6A7, DYNLT1, USP9X, GAPDH, SP6, HSD17B1P1, EPS15, NKX6-2, MEGF6, MC5R, MC4R, PARG, TXNDC9, KCNQ3, CHST3, ME2, UCN, STX3, KCNQ4, KCNT2, ALOX5, MOGS, KCNH2, MX2, KCNQ2,
KCNE1, HOXA9, FLOT1, ME1, ME3, KCNQ1, PRODH, MX1, GLUD1, ACLY, UCN3, UCN2, MECOM, KLF10, SREBF2, NCOR1, PPARA, PAPSS1, DNM2, ZFPM1, DDX19B, PTCH1, S100A6, AGRP, CENPV,
CAPN2, CASK, FGF9, CAMK2B, PYGB, PYGL, PYGM, CS, ANXA4, ENGASE, SUCLG2, GNAQ, ATP2A2, PPARG, TPH1, SREBF1, MMP10, SLC8A1, TYRO3, SRY, SYT1, LAMA2, PAX3, KCNA2, ALPG,
ALPL, CA1, HHAT, NR3C2, CAMK2G, MBP, JAG2, CAST, STXBP1, MAG, KCNA5, CNOT2, ADORA1, MEF2C, ALLC, ETS1, CAMP, G6PC1, RARS1, LSS, VDAC1, CRHR1, ID2, AGAP2
